food allergy
Xenopus tropicalis, Alliance of Genome Resources disease annotations

A hypersensitivity reaction type I disease that is an abnormal response to a food, triggered by the body's immune system.

Identifier: DOID:3044
Synonyms: food allergies; food hypersensitivity
Parent terms: is a gastrointestinal allergy; is a Immediate Hypersensitivity
Evidence codes: IEA electronic annotation

Associated genes (1):
- madcam1 (mucosal vascular addressin cell adhesion molecule 1): implicated via orthology, IEA based on Madcam1 (Rno)
